GO term: neutrophil extracellular trap
Species: Bos taurus
Database: Gene Ontology annotations
Description: Extracellular microbicidal structure composed of nuclear chromatin, histones and granular antimicrobial proteins. Histones and several neutrophil granule proteins associated with the DNA framework damage entrapped microorganisms.
Identifier: GO:0140644
Parent terms: is a extracellular membraneless organelle
Aspect: cellular component
Evidence codes: IEA electronic annotation

Genes annotated directly (1):
- ELANE (elastase, neutrophil expressed): is active in, IEA
